Organism: Homo sapiens
Source: MSigDB 2026.2.Hs, GO molecular function

Members (20):
UGT1A1 SERPINA5 IGF2R CYP27C1 CRABP2 LRAT UGT1A9 UGT1A3 CYP26C1 UGT1A8 FABP5 CYP26B1 RARA NR2F2 LCN12 RXRA UGT1A7 CYP2W1 CYP26A1 CRABP1

Gene list: GOMF_RETINOIC_ACID_BINDING
retinoic acid binding
Exact source: GO:0001972
